# positive regulation of growth

Organism: Arabidopsis thaliana
Source: Gene Ontology annotations
Aspect: biological process
Evidence codes: IBA biological aspect of ancestor; IEA electronic annotation; IMP mutant phenotype

Any process that activates or increases the rate or extent of growth, the increase in size or mass of all or part of an organism.

Genes annotated directly (15):
- AT1G34320 (Ikzf5 (DUF668)): involved in, IMP PMID:25062973; IEA; IBA
- ML2 (MEI2-like 2): involved in, IMP PMID:16473967; IEA
- ML5 (MEI2-like protein 5): involved in, IMP PMID:16473967; IEA
- AT3G05500 (Rubber elongation factor protein (REF)): acts upstream of or within, IMP PMID:26903535
- LLG1 (LORELEI-LIKE-GPI-ANCHORED PROTEIN 1): involved in, IMP PMID:26052747
- ML4 (MEI2-like 4): involved in, IMP PMID:16473967
- AT5G04550 (type-1 restriction enzyme mjaxp r protein (DUF668)): involved in, IEA
- AT5G08660 (D-lactate dehydrogenase (DUF668)): involved in, IMP PMID:25062973; IEA; IBA
- AT2G47780 (Rubber elongation factor protein (REF)): acts upstream of or within, IMP PMID:26903535
- AT3G23160 (plant/protein (DUF668)): involved in, IEA
- AT5G51670 (hypothetical protein (DUF668)): involved in, IEA
- OTLD1 (OTU-like cysteine protease family protein): involved in, IMP PMID:27999174
- ML3 (miscRNA): involved in, IMP PMID:16473967; IEA
- AT1G67360 (Rubber elongation factor protein (REF)): acts upstream of or within, IMP PMID:26903535
- AT1G30755 (elongation factor G, putative (DUF668)): involved in, IMP PMID:25062973; IEA; IBA

Further genes annotated to more specific terms (28):
- AT2G41225 (uncharacterized protein)
- AT3G49720 (uncharacterized protein)
- LUG (transcriptional corepressor LEUNIG)
- SAP (Transducin/WD40 repeat-like superfamily protein)
- AT1G79620 (Leucine-rich repeat protein kinase family protein)
- ARL (ARGOS-like protein)
- TAP46 (2A phosphatase associated protein of 46 kD)
- RAPTOR2 (regulatory-associated protein of TOR 2 (RAPTOR2))
- RAPTOR1 (Regulatory-associated protein of TOR 1)
- SAUR19 (SAUR-like auxin-responsive protein family)
- ORS1 (ORGAN SIZE-like protein)
- CYP78A5 (cytochrome P450, family 78, subfamily A, polypeptide 5)
- SAB (HYPERSENSITIVE TO PI STARVATION 4)
- TOR (target of rapamycin)
- NRAMP2 (NRAMP metal ion transporter 2)
- AT4G20350 (oxidoreductase)
- AT5G08520 (Duplicated homeodomain-like superfamily protein)
- SPI (BEACH-DOMAIN HOMOLOG A1)
- ARGOS (auxin-regulated gene involved in organ size)
- BIN4 (double-stranded DNA binding protein)
- GRP5 (glycine-rich protein 5)
- CGR3 (uncharacterized protein)
- VPS45 (vacuolar protein sorting 45)
- SAL1 (SAL1 phosphatase-like protein)
- PLA2-BETA (phospholipase A2-beta)
- AT5G47390 (myb-like transcription factor family protein)
- SAUR28 (SAUR-like auxin-responsive protein family)
- RUL1 (Leucine-rich repeat protein kinase family protein)

Identifier: GO:0045927
Synonyms: up regulation of growth; up-regulation of growth; upregulation of growth
Parent terms: is a regulation of growth; is a positive regulation of biological process
Regulates: positively regulates growth
Child terms with annotated genes: positive regulation of cell growth (23); positive regulation of developmental growth (16); positive regulation of secondary growth (1)
